GO term: clathrin coat assembly
Species: Gallus gallus
Database: Gene Ontology annotations
Description: The process that results in the assembly of clathrin triskelia into the ordered structure known as a clathrin cage.
Identifier: GO:0048268
Synonyms: clathrin cage assembly
Parent terms: is a protein-containing complex assembly
Aspect: biological process
Evidence codes: IBA biological aspect of ancestor; IEA electronic annotation

Genes annotated directly (3):
- CLINT1 (clathrin interactor 1): involved in, IBA
- GAS7 (growth arrest specific 7): involved in, IBA
- HIP1 (huntingtin interacting protein 1): involved in, IBA

Genes annotated directly: involved in, IEA (9):
GAK, SNAP91, CLTA, PICALM, HMP19, EPS15, SYNJ2, NSG1, PICALML

Genes annotated directly: involved in, IBA; IEA (4):
A0A8V0YRI6 CLTC HIP1R LOC101748987
